# Enterovirus C protease 2A

Organism: Homo sapiens
Source: Enrichr library Virus-Host PPI P-HIPSTer 2020
Set type: human proteins that interact, or are predicted to interact, with a virus or viral protein
Resource: http://phipster.org/

Genes (19):
ATM, BAG3, CD8A, FN1, GRB2, LILRB1, NPM1, PVR, SFN, SRC, STAT1, STAT3, SUMO2, YWHAB, YWHAE, YWHAG, YWHAH, YWHAQ, YWHAZ
